ULK3 (unc-51 like kinase 3)
Homo sapiens, KEA3, STRING library

Content: functional partners from STRING

Associated proteins (627):
A1BG-AS1, AARS1, AARS2, ABCE1, ACAD10, ACIN1, ACTA1, ACTA2, ACTB, ACTC1, ACTG1, ACTG2, ACTR2, AGTRAP, AIP, AKT1, AKT1S1, AKT2, AKT3, AMBRA1, ARHGAP4, ARRDC3, ATAD1, ATG10, ATG101,
ATG12, ATG13, ATG14, ATG16L1, ATG16L2, ATG2A, ATG2B, ATG3, ATG4A, ATG4B, ATG4C, ATG4D, ATG5, ATG7, ATG9A, ATN1, ATP2B1, ATR, ATXN2, BCAN, BCAS3, BCL2L1, BECN1, BIRC5, BLK,
BLZF1, BNIP3, BNIP3L, BOLA2, BOLA2B, C21orf91, CAB39, CAB39L, CABCOCO1, CABYR, CACNB2, CALM1, CALM2, CALM3, CAMK1, CAMK1D, CAMK1G, CAMK4, CAPZA1, CASP2, CASP8AP2, CASZ1, CCDC77, CCSER1, CDC37,
CDK1, CDK10, CDK11A, CDK11B, CDK15, CDK16, CDK17, CDK18, CDK2, CDK20, CDK3, CDK4, CDK5, CDK6, CDK9, CDKL2, CELA1, CELSR2, CENPE, CEP170B, CEP55, CHEK1, CHMP1A, CHMP1B, CHMP2A,
CHMP3, CHMP4C, CHMP6, CIMAP3, CLCN6, CLIP4, CLK3, CMTM7, CNNM2, CPEB1, CRBN, CSK, CTSB, CTSD, CTSE, CUL3, CUL9, CUX2, CYP17A1, CYP1A1, CYP1A2, DAP, DAP3, DAPK2, DAPK3,
DICER1, DNAL4, DNASE2B, DNM1, DNM1L, DNM2, DNM3, DNPEP, DRAM1, DTX1, DTX2, DYNLL1, DYNLL2, DYRK2, EFCAB7, EIF4EBP2, EIF4G1, ENAH, ENPEP, EPS15L1, FAM167A, FAM219B, FAR1, FAR2, FBL,
FCHSD1, FCHSD2, FEZ2, FGF5, FIGN, FKBP15, FKBP5, FKTN, FMN1, FNTA, FOXA1, FOXA2, FOXJ2, FOXJ3, FOXO3, FOXO4, FOXQ1, FRK, FRS2, FRS3, FUNDC1, FUNDC2, FYN, GABARAP, GABARAPL1,
GABARAPL2, GAK, GARS1, GGT5, GLI1, GLI2, GLI3, GNAI1, GNAI3, GNB3, GPR161, GPR25, GPR35, GPSM1, GPSM2, GRAP, GSK3A, GSK3B, GYG2, HCK, HDAC1, HDAC10, HDAC11, HDAC2, HDAC3,
HDAC4, HDAC5, HDAC6, HDAC7, HDAC8, HDAC9, HECTD4, HFE, HGS, HRAS, HSF1, HSF2, HSPA5, HTT, HUNK, IGBP1, IMP3, INAVA, IP6K1, IP6K2, IP6K3, IPMK, IPO7, IRAK4, IST1,
ITGA9, JUN, JUNB, JUND, KALRN, KCNH2, KCNJ1, KIF11, KIF12, KIF13A, KIF13B, KIF14, KIF15, KIF16B, KIF17, KIF18A, KIF18B, KIF19, KIF1A, KIF1B, KIF1C, KIF20A, KIF20B, KIF21A, KIF21B,
KIF22, KIF23, KIF24, KIF25, KIF26A, KIF26B, KIF27, KIF2A, KIF2B, KIF2C, KIF3A, KIF3B, KIF3C, KIF4A, KIF4B, KIF5A, KIF5B, KIF5C, KIF6, KIF7, KIF9, KIFC1, KIFC2, KIFC3, LAMP1,
LARGE1, LCE3C, LCK, LCP1, LETM1, LETM2, LMAN1L, LOXL1, LYN, MAN2C1, MAP1LC3A, MAP1LC3B, MAP1LC3B2, MAP1LC3C, MAP2K1, MAP2K2, MAP2K3, MAP2K5, MAP2K6, MAP2K7, MAP3K10, MAP3K12, MAP3K13, MAP3K15, MAP3K8,
MAPK1, MAPK10, MAPK11, MAPK12, MAPK13, MAPK14, MAPK15, MAPK3, MAPK4, MAPK6, MAPK7, MAPK8, MAPK8IP3, MAPK9, MAPKAPK5, MECOM, MED13, MED13L, MEF2D, MEGF10, MEGF11, MELK, METTL17, MFN1, MFN2,
MIB1, MIB2, MITF, MKNK2, MLST8, MOCS3, MOS, MRPS35, MRPS5, MTCL1, MTHFR, MTMR1, MTMR14, MTOR, MX1, MX2, MYCBP2, MYLK4, NAA25, NAE1, NAPSA, NBR1, NEURL4, NIM1K, NPPA,
NPR3, NR1H2, NR1H3, NR3C1, NRCAM, NT5C2, NTN1, NUPR2, OPA1, ORMDL1, PAFAH2, PASK, PCSK9, PDIK1L, PDPK1, PEAR1, PEX3, PFAS, PFKFB1, PFKFB3, PFKFB4, PGC, PGK1, PGK2, PHETA1,
PHKG1, PHKG2, PI4KA, PI4KB, PIK3C2A, PIK3C2B, PIK3C2G, PIK3C3, PIK3CA, PIK3CB, PIK3CD, PIK3CG, PIK3R4, PIM1, PIM2, PIM3, PINK1, PKMYT1, PLA2G7, PLCB1, PLCB2, PLCB3, PLCB4, PLCD1, PLCD3,
PLCD4, PLCE1, PLCG1, PLCG2, PLCH1, PLCH2, PLCL1, PLCL2, PLCZ1, PLEKHA7, PLOD1, PLS1, PLS3, PLSCR1, PLSCR2, PLSCR3, PLSCR4, PLSCR5, PNCK, PNMA1, POLR3A, POTEE, POTEF, POTEI, POTEJ,
PPM1G, PPM1K, PPM1L, PPP2R3A, PPP6C, PRDM6, PRKAA1, PRKAA2, PRKACA, PRKACB, PRKACG, PRKAG1, PRKDC, PRKN, PRKX, PSKH1, PSKH2, PSRC1, PTCH1, PTEN, PTPN23, PXN, RAB1A, RAB1B, RAB7A,
RAE1, RAI1, RANBP10, RANBP9, RASD1, RAVER1, RB1CC1, REN, RERE, RGS19, RHEB, RNF207, ROBO3, RPL6, RPP25, RPS6KB1, RPS6KB2, RPS9, RPTOR, RTTN, RUBCN, SAE1, SCAF1, SCAMP2, SCN10A,
SCNN1B, SCNN1D, SEC16B, SEC23A, SEC24A, SEC24B, SEC24C, SESN1, SESN2, SESN3, SFT2D1, SFT2D2, SGK1, SGK2, SGK3, SH2B3, SH3GLB1, SH3GLB2, SH3PXD2A, SH3PXD2B, SHH, SLC12A1, SLC12A3, SLC24A4, SLC25A42,
SLC4A5, SLC51B, SMG1, SNF8, SNX1, SNX10, SNX11, SNX12, SNX2, SNX3, SNX30, SNX4, SNX7, SNX8, SOD2, SPAST, SPINK8, SPRYD3, SQSTM1, SRC, SRF, SRGAP1, SSH3, ST7L, STARD9,
STK11, STK16, STK17B, STK24, STK25, STK26, STK32A, STK32B, STK32C, STK36, STK38, STK38L, STK39, STK40, STUB1, STX16, SUFU, SUPT20H, TAB1, TAB3, TBX3, TBX5, TEN1-CDK3, TFE3, TGFB1I1,
TIMM23, TIMM23B, TMEM116, TP53, TP53INP2, TP53RK, TRADD, TRAFD1, TRAPPC10, TRAPPC8, TREH, TRIB1, TRIB2, TRIB3, TRRAP, TSC1, TSC2, TSSK1B, TSSK2, TSSK3, TSSK4, TSSK6, TULP3, TVP23A, TVP23B,
TVP23C, UBA1, UBA2, UBA3, UBA5, UBA6, UBA7, UBE3C, UBL5, UCKL1, ULK1, ULK2, ULK4, UNC5A, USP19, USP2, USP21, USP26, USP29, USP37, USP43, USP50, USP8, UVRAG, VAMP4,
VAPA, VAPB, VARS1, VARS2, VCP, VMP1, VPS11, VPS13A, VPS13B, VPS13C, VPS13D, WAC, WDFY3, WDFY4, WDR45, WDR45B, WDR82, WIPI1, WIPI2, WNK4, WWP1, WWP2, XKR6, XPNPEP3, XTBD1,
ZFYVE19, ZNF652
